Coil
Mus musculus, miEAA, NPInter mature

microRNAs (6):
mmu-miR-19a-3p, mmu-miR-19b-3p, mmu-miR-22-3p, mmu-miR-295-3p, mmu-miR-320-3p, mmu-miR-5129-3p
